Highly expressed in Fibroblast choroid plexus
Homo sapiens, miEAA, Cellular miRNAome Highly expressed mature

microRNAs (12):
- hsa-let-7a-5p
- hsa-let-7f-5p
- hsa-miR-100-5p
- hsa-miR-127-3p
- hsa-miR-143-3p
- hsa-miR-191-5p
- hsa-miR-21-5p
- hsa-miR-22-3p
- hsa-miR-26a-5p
- hsa-miR-30a-5p
- hsa-miR-92a-3p
- hsa-miR-99b-5p
